Organism: Homo sapiens
Source: Harmonizome dataset Pathway Commons Protein-Protein Interactions
Set type: interacting protein
Association: protein-protein associations from low-throughput or high-throughput protein-protein interaction data
Measurement: association by data aggregation

Genes (17):
CACNA1C, PRKACA, PRKACG, ANK2, CACNA1D, CACNB2, GNAI1, CACNA2D2, KCNJ11, ENSA, PRKACB, KCNJ8, RAPGEF4, RAPGEF3, GNAI2, CACNB3, CRYBB1

Gene list: ABCC8
ATP-binding cassette, sub-family C (CFTR/MRP), member 8. The protein encoded by this gene is a member of the superfamily of ATP-binding cassette (ABC) transporters. ABC proteins transport various molecules across extra- and intra-cellular membranes. ABC genes are divided into seven distinct subfamilies (ABC1, MDR/TAP, MRP, ALD, OABP, GCN20, White). This protein is a member of the MRP subfamily which is involved in multi-drug resistance. This protein functions as a modulator of ATP-sensitive potassium channels and insulin release. Mutations and deficiencies in this protein have been observed in patients with hyperinsulinemic hypoglycemia of infancy, an autosomal recessive disorder of unregulated and high insulin secretion. Mutations have also been associated with non-insulin-dependent diabetes mellitus type II, an autosomal dominant disease of defective insulin secretion. Alternatively spliced transcript variants have been found for this gene. [provided by RefSeq, Dec 2013] (NCBI Entrez Gene Database, 6833)
Link: http://www.ncbi.nlm.nih.gov/gene/6833
